mmu-miR-28b
Mus musculus, DIANA-TarBase v9

Targets supported by HITS-CLIP (1):
- Tnrc6b (trinucleotide repeat containing 6b)
